Organism: Caenorhabditis elegans
Source: WormEnrichr library PPI Hubs BioGRID 2018
Set type: interaction partners of the named gene

Genes (15):
- lsy-27 (Zinc finger protein lsy-27)
- pal-1 (Homeobox protein pal-1)
- nhr-2 (Nuclear hormone receptor family member nhr-2)
- par-5 (14-3-3 domain-containing protein;14-3-3-like protein 1)
- clec-232 (C-type lectin domain-containing protein)
- dpf-7 (Dipeptidyl Peptidase Four (IV) family)
- swsn-1 (SANT domain-containing protein;SWI/SNF complex subunit SMARCC2;SWIRM-assoc_1 domain-containing protein)
- nhr-41 (Nuclear Hormone Receptor family;Nuclear hormone receptor E75;Nuclear receptor)
- T28F4.4 (Inverted formin-2;PUM-HD domain-containing protein)
- npr-3 (Neuropeptide receptor 3)
- H10E21.4 (EF-hand domain-containing protein)
- klf-3 (Kruppel-like factor 3)
- ret-1 (Reticulon-like protein)
- sax-2 (MOR2-PAG1_N domain-containing protein;Protein furry C-terminal domain-containing protein)
- C03G6.17 (DUF1248 domain-containing protein)

Gene list: Y51H4A.8
